ribose-5-phosphate isomerase activity (GO:0004751)
Mus musculus, miEAA, GO Annotations indirect mature

microRNAs (1):
mmu-let-7b-5p
